Set: DNAJB4
Species: Homo sapiens
Database: Harmonizome dataset Pathway Commons Protein-Protein Interactions
Description: DnaJ (Hsp40) homolog, subfamily B, member 4. DNAJB4 belongs to the evolutionarily conserved DNAJ/HSP40 protein family. For background information on the DNAJ family, see MIM 608375.[supplied by OMIM, Mar 2008] (NCBI Entrez Gene Database, 11080)
Link: http://www.ncbi.nlm.nih.gov/gene/11080
Set type: interacting protein
Association: protein-protein associations from low-throughput or high-throughput protein-protein interaction data
Measurement: association by data aggregation

Genes (36):
AHSA1 AIP ASB4 BAG1 BAG2 BAG3 CRMP1 DNAJB1 DNAJB6 ECHDC1 FLNC HNF4A HSPA6 ISG15 LTN1 MAGED1 MAP3K3 MDM2 MLF2 NDUFA10 NUDC OPRM1 PABPN1 POLR1D PPP5C
RAD21 RANBP3 SMAD3 STIP1 STUB1 TBL1X TCAF1 TTLL12 UBC WIPI2 YY1
